Organism: Homo sapiens
Source: Probes & Drugs

Targets (60):
- ADRA1A (adrenoceptor alpha 1A): biochemical pActivity 7.38
- ADRA1B (adrenoceptor alpha 1B): biochemical pActivity 7.38
- ADRA1D (adrenoceptor alpha 1D): biochemical pActivity 7.38
- ADRA2A (adrenoceptor alpha 2A): biochemical pActivity 6.43
- ADRA2B (adrenoceptor alpha 2B): biochemical pActivity 6.18
- ADRA2C (adrenoceptor alpha 2C): biochemical pActivity 6.43
- ADRB2 (adrenoceptor beta 2): cellular pActivity 5.35
- ALDH1A1 (aldehyde dehydrogenase 1 family member A1): biochemical pActivity 4.8
- ALOX15 (arachidonate 15-lipoxygenase): biochemical pActivity 4.5
- BLM (BLM RecQ like helicase): biochemical pActivity 4.75
- CACNA1B (calcium voltage-gated channel subunit alpha1 B): blocker
- CHRM1 (cholinergic receptor muscarinic 1): biochemical pActivity 5.15
- CYP2C9 (cytochrome P450 family 2 subfamily C member 9): biochemical pActivity 4.6
- CYP2D6 (cytochrome P450 family 2 subfamily D member 6 (gene/pseudogene)): biochemical pActivity 5.0
- CYP3A4 (cytochrome P450 family 3 subfamily A member 4): biochemical pActivity 4.7
- DGKA (diacylglycerol kinase alpha): biochemical pActivity 4.94; cellular pActivity 4.78
- DRD1 (dopamine receptor D1): biochemical pActivity 6.48
- DRD2 (dopamine receptor D2): biochemical pActivity 6.74
- DRD3 (dopamine receptor D3): biochemical pActivity 7.45
- DRD4 (dopamine receptor D4): biochemical pActivity 6.62
- DRD5 (dopamine receptor D5): biochemical pActivity 6.31
- FFP: biochemical pActivity 4.25
- FPR3 (formyl peptide receptor 3): cellular pActivity 5.25
- FTL (ferritin light chain): biochemical pActivity 4.45
- GMNN (geminin DNA replication inhibitor): biochemical pActivity 5.15
- HIF1A (hypoxia inducible factor 1 subunit alpha): biochemical pActivity 4.9
- HRH1 (histamine receptor H1): biochemical pActivity 7.92
- HSD17B10 (hydroxysteroid 17-beta dehydrogenase 10): biochemical pActivity 4.4
- HTR1A (5-hydroxytryptamine receptor 1A): biochemical pActivity 6.08
- HTR1B (5-hydroxytryptamine receptor 1B): biochemical pActivity 6.08
- HTR1D (5-hydroxytryptamine receptor 1D): antagonist; biochemical pActivity 7.6
- HTR1E (5-hydroxytryptamine receptor 1E): biochemical pActivity 6.25
- HTR1F (5-hydroxytryptamine receptor 1F): biochemical pActivity 6.08
- HTR2A (5-hydroxytryptamine receptor 2A): biochemical pActivity 9.21
- HTR2B (5-hydroxytryptamine receptor 2B): biochemical pActivity 9.21
- HTR2C (5-hydroxytryptamine receptor 2C): biochemical pActivity 9.21
- HTR5A (5-hydroxytryptamine receptor 5A): antagonist; biochemical pActivity 7.6
- HTR6 (5-hydroxytryptamine receptor 6): antagonist; biochemical pActivity 7.2
- HTR7 (5-hydroxytryptamine receptor 7): antagonist; biochemical pActivity 7.1
- KMT2A (lysine methyltransferase 2A): biochemical pActivity 4.57
- LEF: biochemical pActivity 5.05
- LMNA (lamin A/C): biochemical pActivity 4.6
- MAPT (microtubule associated protein tau): biochemical pActivity 4.7
- MEN1 (menin 1): biochemical pActivity 4.57
- MTOR (mechanistic target of rapamycin kinase): cellular pActivity 4.83
- NFKB1 (nuclear factor kappa B subunit 1): biochemical pActivity 5.3
- NPSR1 (neuropeptide S receptor 1): biochemical pActivity 5.5
- OPRK1 (opioid receptor kappa 1): biochemical pActivity 5.84
- OPRM1 (opioid receptor mu 1): biochemical pActivity 6.46
- PKM (pyruvate kinase M1/2): biochemical pActivity 8.2
- PMP22 (peripheral myelin protein 22): biochemical pActivity 4.27
- RORC (RAR related orphan receptor C): biochemical pActivity 4.6
- SIGMAR1 (sigma receptor chaperone 1): biochemical pActivity 6.37
- SLC6A2 (solute carrier family 6 member 2): biochemical pActivity 6.16
- SLC6A3 (solute carrier family 6 member 3): biochemical pActivity 6.5
- SLC6A4 (solute carrier family 6 member 4): biochemical pActivity 6.25
- TAS2R20 (taste 2 receptor member 20): agonist; biochemical pActivity 5.22
- TMEM97 (transmembrane protein 97): biochemical pActivity 6.47
- TP53 (tumor protein p53): biochemical pActivity 4.65
- TSHR (thyroid stimulating hormone receptor): biochemical pActivity 4.4

Compound: RITANSERIN
